Organism: Homo sapiens
Source: ChEA3 tissue library, colon
Content: genes co-expressed with the factor in samples of this tissue

Co-expressed genes (300):
CBLC, NGEF, TMC4, GAL3ST2, ANO7, GPR35, KLF5, ANKS4B, FUT6, CRB3, GPR160, CPT2, SEMA6A, TRIM3, PRR15L, CAPN13, C9orf152, BCL2L14, CASZ1, SCAMP2, PRSS8, IL17RE, ITM2C, TTC38, ZNRF2,
HOXA3, FAM3D, NXPE4, NEURL1, ABHD11, ATOH1, NHSL1, PHGR1, FHIP1B, ISX, PGCKA1, MOGAT2, NXPE1, GPR39, AP3S2, B3GNT8, PIP5K1B, ENTPD5, GORASP1, GLYCTK, TMPRSS4, USP30, DDC, IP6K2, AC009014.3,
GRHL2, TMEM72, NEU4, PLPP6, CKMT1B, CNKSR1, SSH3, FCGRT, PDSS2, ACO2, RPH3AL, ARF3, CPTP, TTLL6, PIGO, CRYL1, RNF5, PDLIM1, TMEM171, SMAP1, PRRG2, NUDT16L2P, MIR1199, MROH1, MMP28,
C6orf136, B3GNT6, LRRC26, PPFIBP2, DSCAML1, NDUFA10, C1orf210, NSUN7, CXCL14, SIDT1, PLPBP, RDH5, PPDPF, INAVA, PCTP, ALDH2, DCAF6, HNF1B, LGALS3, SPHK2, ABHD14B, CA12, IQSEC2, ZBTB7C, SUCLG1,
WASL, CES2, RAB2A, C8orf82, AGR3, MAP1LC3A, VIL1, IL10RB, CCL15-CCL14, TSPAN1, CST3, TMEM98, SPIB, PIK3R2, FUT3, RNASE1, ERBB3, COG1, PPP1R16A, CAAP1, KRT8, ELMO3, NIPAL1, CASP6, COA3,
PROM1, TAPBPL, DHRS11, OGDH, AJM1, ENTPD8, RHOU, TMEM125, SGSM3, DEGS2, GALT, AVPI1, RNPC3, ACADM, BBS1, MANSC1, LXN, CHMP6, POU2AF3, PRSS3, OSBPL7, ADTRP, ATP23, SQOR, SLC35A4,
PYY, SLC37A1, SLC39A4, RP11-255H23.2, ELF3, ASL, PRXL2B, BCAS1, PRR15, HSBP1L1, DIP2C-AS1, PPCS, REEP4, ETHE1, MRPL34, ALAD, FMO5, RP11-80H5.5, SMIM19, ZNF606, PRR13, ATAT1, MGST1, RBBP8NL, NDUFB4,
STAM2, LURAP1L, KRTCAP3, NR3C2, SLC45A3, RP11-561C5.4, LMNTD2, RFFL, SNORC, ACBD4, PIP4K2C, ZBTB7A, PEX16, CEACAM7, MCEE, TDRD7, PROM2, RNLS, OXNAD1, MTG1, TMEM176A, COXFA4L3, FXYD1, MT1E, AC011513.3,
ANG, TCN2, CALML4, CCL28, DBNDD2, SIPA1L3, RP4-613B23.5, AUP1, CES3, LAMTOR1, GCNT3, TSPAN7, PPARGC1A, ABCC11, LRRC31, ADGRG1, TRPT1, SMIM15, FUT2, RNF186, RP11-77K12.1, TUSC1, SLC39A11, TBC1D10A, FOXD2,
OVOL2, SLC51B, RP11-20I23.3, YIPF2, STARD5, GSS, HEPACAM2, CDK2AP2, BTD, MPST, ACOT8, NDUFA7, SLC16A5, NPNT, OTOP2, ZNF706, SNX7, MARCHF3, FRMD1, AC104532.2, CCDC92B, DTX2, ERN2, ENTPD6, TRIP4,
RAB11B, RHBDL2, SIRT7, PIGR, COMMD7, DQX1, C1orf226, TMSB4XP4, TP53I13, ATP5PF, GPR15LG, RHPN2, COX6C, TUBGCP2, SHD, MPC1, H2AJ, FAM120AOS, NDUFC2-KCTD14, GRB7, MT1G, CUX1, GUCD1, VDR, B3GNT3,
FAM162A, AIFM3, KLC4, ANKMY1, SMPDL3A, CNPPD1, TAOK3, EXD3, MCRIP2, UNC5C, RBKS, ZFPL1, FSAF1, MT1F, TMEM238L, FAM234A, AC004980.7, NXPE2, AKR7L, NMNAT3, DNAJC15, HDAC11, VWA5A, ZNF767P, ZFP64

Transcription factor: GATA6 (GATA binding protein 6)
